SNHG12 (Homo sapiens): relations recorded in curated interaction databases

SNHG12 interacts with HNRNPH1 (BioGRID) [PMID 26760575]; SP1 (BioGRID) [PMID 32641718]; TRIM25 (BioGRID) [PMID 29117863].